# PD179494

Organism: Homo sapiens
Source: Probes & Drugs

Targets (4):
- OPRD1 (opioid receptor delta 1): cellular pActivity 5.78
- OPRK1 (opioid receptor kappa 1): cellular pActivity 6.44
- OPRL1 (opioid related nociceptin receptor 1): cellular pActivity 7.89
- OPRM1 (opioid receptor mu 1): cellular pActivity 6.65
